# prospore septin ring

Organism: Candida dubliniensis CD36
Source: Gene Ontology annotations
Aspect: cellular component
Evidence codes: IEA electronic annotation

A tight ring-shaped structure that forms in the division plane at the site of cytokinesis in a prospore; composed of septins as well as septin-associated proteins.

Genes annotated directly (1):
- CDC10 (septin): located in, IEA

Identifier: GO:0032169
Parent terms: is a septin ring; is a cleavage apparatus septin structure; part of ascospore-type prospore
